Organism: Mus musculus
Source: Gene Ontology annotations
Aspect: biological process
Evidence codes: ISO sequence orthology

Genes annotated directly (1):
- Rad50 (RAD50 double strand break repair protein): involved in, ISO

Further genes annotated to more specific terms (5):
- Ankle1 (ankyrin repeat and LEM domain containing 1)
- Blm (Bloom syndrome, RecQ like helicase)
- Mlh1 (mutL homolog 1)
- Terf2 (telomeric repeat binding factor 2)
- Zscan4c (zinc finger and SCAN domain containing 4C)

GO term: regulation of mitotic recombination
Any process that modulates the frequency, rate or extent of DNA recombination during mitosis.
Identifier: GO:0000019
Parent terms: is a regulation of DNA recombination
Regulates: regulates mitotic recombination
Child terms with annotated genes: regulation of telomere maintenance via recombination (1); negative regulation of mitotic recombination (5)
